Z4.aaaa
Caenorhabditis elegans, WormBase anatomy annotations

post-embryonic cell of pedigree Z4.aaaa

Identifier: WBbt:0007689
Parent terms: is a post-embryonic cell

Genes expressed here (1):
- lin-12 (lin-12/Notch intracellular domain): uncertain, WBPaper00002277
